Organism: Homo sapiens
Source: miEAA, miRPathDB Reactome mature

microRNAs (9):
- hsa-miR-200b-3p
- hsa-miR-200c-3p
- hsa-miR-34a-3p
- hsa-miR-34a-5p
- hsa-miR-34b-5p
- hsa-miR-34c-3p
- hsa-miR-4289
- hsa-miR-429
- hsa-miR-449a

microRNA set: Repression of WNT target genes
